Organism: Mus musculus
Source: Gene Ontology annotations
Aspect: biological process
Evidence codes: IMP mutant phenotype

Genes annotated directly (1):
- Srrd (SRR1 domain containing): involved in, IMP PMID:28802827

Further genes annotated to more specific terms (4):
Abcb10, Abcb7, Mims2, Slc6a9

GO term: regulation of heme biosynthetic process
Any process that modulates the frequency, rate or extent of the chemical reactions and pathways resulting in the formation of heme.
Identifier: GO:0070453
Synonyms: regulation of haem biosynthesis; regulation of haem biosynthetic process; regulation of heme anabolism; regulation of heme biosynthesis; regulation of heme formation; regulation of heme synthesis
Parent terms: is a regulation of tetrapyrrole biosynthetic process
Regulates: regulates heme biosynthetic process
Child terms with annotated genes: positive regulation of heme biosynthetic process (4)
